# maturation

Organism: Homo sapiens
Source: Harmonizome dataset GeneRIF Biological Term Annotations
Set type: biological term
Association: gene-biological term associations from literature-supported statements describing functions of genes
Measurement: association by literature curation

Genes (788):
ABCA1, ABCA2, ABCB1, ABCC1, ABCC2, ABCC3, ABCC4, ABCC5, ABL1, ABL2, ACACA, ACER2, ACKR3, ACTN1, ACTN4, ACVRL1, ADAM10, ADAM12, ADAM17, ADAMTS17, ADGRE2, AGER, AGO1, AGO2, AGTR1,
AGTR2, AIM2, AKT1, AMH, AMOTL2, ANGPT1, ANGPTL4, ANXA2, AP1G1, AP2M1, APBA1, APC, APH1A, APH1B, APLN, APLNR, APOA1, APOC3, APOE, APP, AQP12A, AREG, ARHGAP26, ARHGAP31, ARHGEF7,
ATG7, ATP1B1, ATP1B2, ATP2B4, AURKA, AURKB, AXIN2, AXL, AZF1, B2M, B3GAT1, B3GNT6, BAG6, BCHE, BCL2, BCL2L1, BCL2L10, BCL6, BCS1L, BDKRB2, BDNF, BIRC5, BMP15, BMP2, BMP4,
BNIP3L, BOK, BPY2, BPY2B, BPY2C, BSCL2, BST2, C1QBP, C3, CADM1, CALR, CANX, CASP14, CASP3, CASP8, CASQ2, CAV3, CBL, CCDC88A, CCL18, CCL19, CCL2, CCL20, CCR7, CCS,
CD14, CD19, CD2, CD209, CD226, CD27, CD274, CD36, CD40, CD40LG, CD47, CD6, CD63, CD82, CD83, CD86, CDC42, CDC73, CDH1, CDK5RAP2, CDKN1A, CDKN2A, CDY2A, CEACAM5, CEBPE,
CELA3B, CELSR1, CENPO, CENPP, CENPQ, CENPU, CEP192, CERT1, CFLAR, CFTR, CGA, CGB3, CHD4, CHD9, CHGA, CHI3L1, CHIA, CHIT1, CHMP1A, CHODL, CHRNA4, CHRNB2, CHST3, CIAO1, CIAO2A,
CIAO2B, CIAO3, CIITA, CKAP5, CLDN4, CLEC10A, CLEC11A, CLEC7A, CLN3, CLP1, CNR1, CNR2, CNTN1, COMT, COPA, COX17, CRB1, CRB2, CRB3, CREB3, CRX, CSF1, CSF1R, CSF2, CSK,
CSNK1D, CSNK1E, CST7, CTNNB1, CTSD, CTSG, CTSH, CTSL, CTSS, CTTN, CXCL12, CXCL8, CXCR4, CXCR5, CYBA, CYBB, CYCS, CYP1A2, CYP3A4, CYTH1, DAZL, DCSTAMP, DDX3Y, DDX4, DGCR8,
DHX15, DICER1, DISC1, DLL4, DMD, DMP1, DMPK, DNAJA3, DNER, DNM2, DNMT3B, DNMT3L, DPP4, DROSHA, DUOX1, DUOX2, DUOXA2, DVL1, E2F1, EDEM1, EDN1, EDNRA, EDNRB, EEA1, EGF,
EGFR, EGLN2, EIF4G1, ELAC2, ELANE, ELAVL1, EN1, EPO, ERBB2, ERBB3, ERVW-1, ESR1, ESR2, ETS1, F2RL1, F2RL2, F3, F8, FAAH, FASLG, FBL, FBLN5, FCER1A, FCGR2B, FEN1,
FGF2, FIZ1, FKBP10, FLT1, FLT3, FLT3LG, FLT4, FOS, FOXA2, FOXL2, FOXO3, FPR1, FPR3, FSCN1, FST, FSTL3, FTL, FURIN, FXN, GABARAPL2, GABRB3, GAS1, GATA1, GATA2, GBA1,
GDF11, GDF15, GDF2, GDF9, GDNF, GHR, GHRL, GJA1, GJB1, GNRHR, GP1BA, GP6, GPAT4, GRB2, GRIA2, GSDMA, GSK3A, GSK3B, H3-4, HBB, HBEGF, HCCS, HCFC1, HCK, HDAC6,
HDAC7, HGF, HGS, HIF1A, HIP1, HLA-A, HLA-B, HLA-C, HLA-G, HMGB1, HMOX1, HNRNPK, HOXD8, HSFY1, HSP90AA1, HSPA1A, HSPA4, HSPA5, HSPB1, HSPBP1, HSPD1, IAPP, IBA57, ICAM1, ICAM3,
ID1, ID2, ID3, ID4, IDO1, IFI16, IFI30, IFNAR2, IFNB1, IFNG, IGF1, IGF1R, IGF2, IGFBP1, IGFBP2, IGFBP3, IGFBP4, IGH, IL10, IL11, IL12A, IL15RA, IL17A, IL18, IL1A,
IL1B, IL1RN, IL23A, IL23R, IL24, IL27, IL32, IL4, IL6, IL6R, IL6ST, IL7, IL7R, INHA, INHBA, INHBB, INHBC, INHBE, INS, INTS4, IRF8, ISG20L2, ITGA2, ITGA2B, ITGA5,
ITGA7, ITGAL, ITGAM, ITGAV, ITGAX, ITGB1, ITGB2, ITGB3, ITGB3BP, JAG1, JUND, KARS1, KCNA5, KCND3, KCNH2, KCNJ2, KHDRBS1, KHSRP, KIF1C, KIF2C, KISS1, KIT, KITLG, KLK7, KNL1,
KRT14, KRT5, LAG3, LAIR1, LARGE1, LARGE2, LCAT, LCN2, LEF1, LEP, LEPR, LGALS3BP, LGALS9, LGMN, LHCGR, LHX4, LIF, LIN28B, LIPC, LMF1, LPL, LRP1, LY75, LY96, LYL1,
LYZ, MAGEA3, MAP1S, MAP2K1, MAP2K2, MAPK1, MAPK11, MAPK14, MAPK3, MAPK9, MAPT, MCM3AP, MCOLN3, MECP2, MEN1, MIB1, MIR126, MIR137, MIR146A, MIR155, MIR21, MIR26A1, MIR30A, MIR326, MIR424,
MIR499A, MLYCD, MMP14, MMP2, MMP26, MMP9, MOG, MOS, MOV10L1, MPHOSPH6, MPO, MRTO4, MSH4, MSN, MTDH, MTMR1, MTMR2, MTOR, MUC1, MVK, MYB, MYC, MYD88, MYO1C, MYO5A,
MYOCD, MYRIP, NCAM1, NCR3, NCSTN, NDEL1, NDN, NDST1, NECAB3, NEDD4, NEUROD1, NEWENTRY, NFE2, NFE2L2, NFKB1, NFKBIA, NFS1, NFU1, NGFR, NKAP, NKX6-1, NLGN1, NLRP3, NLRP7, NOS1,
NOTCH1, NOTCH3, NOX1, NOX3, NPC1L1, NPM1, NPY, NR0B2, NR1H3, NR3C1, NR4A2, NRG1, NUBP1, NUCB1, NUCLEOLIN, NUMA1, ODAM, OLR1, OPRD1, ORAI1, ORMDL1, ORMDL3, OSBP, PAEP, PARN,
PARP1, PARP2, PARP9, PCM1, PCNT, PCOLCE, PCP4, PCSK4, PDCD1, PDCD1LG2, PDCL2, PDGFA, PDGFB, PDGFD, PDILT, PDX1, PGK2, PGR, PIGA, PIK3C3, PIK3CA, PIK3R2, PIKFYVE, PINX1, PITX3,
PIWIL1, PLA2G10, PLA2G1B, PLA2G4A, PLAU, PLCZ1, PLK1, PLXNC1, PMEL, PON1, PPARG, PPIB, PPP3R1, PPP3R2, PPP4C, PRAF2, PRDM1, PRKAB1, PRKCA, PRKCE, PRNP, PROCR, PROK1, PROX1, PRTN3,
PSEN1, PSEN2, PSMG1, PSMG2, PSORS4, PTAFR, PTEN, PTGS1, PTGS2, PTH, PTK2, PTMA, PTPN11, PTPRN, QKI, QPCT, RAB10, RAB27A, RAB3A, RAB7A, RAC1, RAPGEF3, RAPGEF6, RARA, RAX,
RB1CC1, RELA, RELB, RET, RETN, RHBDF2, RHEB, RHO, RHOA, RHOB, RIC3, RIOK1, RNA18S5, RNA28S5, RNASEL, ROCK1, RPA1, RPL11, RPS19, RPS24, RRP1, RRP15, RTCB, RUNX1, RUNX1T1,
RUNX2, RUNX3, RXFP1, RXRB, S100A7A, S1PR1, SBDS, SCN5A, SCO1, SCTR, SEC23B, SENP3, SEPTIN7, SERPINA1, SERPINB9, SERPINE1, SERPINE2, SETX, SFTPA1, SFTPB, SGTA, SH2B1, SH2D1A, SH3BP2, SH3GLB1,
SHC1, SHOX, SHOX2, SIRT1, SKIL, SKP1, SLAMF1, SLC12A2, SLC12A5, SLC22A6, SLC27A4, SLC30A8, SLC4A4, SLC5A5, SLC6A2, SLC8A3, SMN1, SMURF2, SNAI2, SNCA, SNX3, SOCS3, SOD1, SOX4, SOX6,
SOX9, SPA17, SPAM1, SPHK1, SPI1, SPP1, SPRY2, SRC, SRCAP, SRGAP2, SRY, SSTR2, ST13, STAT1, STAT3, STAT4, STC1, STIM1, STMN1, STOM, STRN, STUB1, SYCP3, SYK, TACR3,
TAP1, TAP2, TAPBP, TBXA2R, TCF3, TCL1A, TCP1, TECPR1, TEK, TERT, TF, TFAP2A, TFRC, TGFB1, TGFB2, TGFB3, TGFBR1, TGM2, TGS1, THBS1, THEM4, TLR2, TLR4, TLR9, TLX1,
TLX3, TNF, TNFAIP3, TNFAIP6, TNFRSF10A, TNFRSF10B, TNFRSF13C, TNFRSF17, TNFRSF1A, TNFRSF1B, TNFRSF6B, TNFRSF9, TNFSF10, TNFSF11, TNFSF13, TNFSF13B, TNFSF9, TNMD, TNXB, TOX, TP53, TRAF3IP2, TRD, TRPM8, TRPS1,
TSC22D3, TSHR, TSPAN12, TSPAN7, TSPO, TSPO2, TSPY1, TUT4, TWIST1, UBC, UBE2E3, UGT2B7, UMOD, UNC13D, USP26, VASH1, VAV1, VCL, VCP, VEGFA, VEGFC, VEGFD, VIPAS39, VPREB3, VPS33B,
VPS4A, VWF, WASHC1, WASL, WIPF1, WIPI1, WNT4, WT1, XPO1, ZAP70, ZEB1, ZFPM1, ZFYVE26
